Gene set: sema3e
Species: Homo sapiens
Database: Harmonizome dataset GeneRIF Biological Term Annotations
Description: sema domain, immunoglobulin domain (Ig), short basic domain, secreted, (semaphorin) 3E. Semaphorins are a large family of conserved secreted and membrane associated proteins which possess a semaphorin (Sema) domain and a PSI domain (found in plexins, semaphorins and integrins) in the N-terminal extracellular portion. Based on sequence and structural similarities, semaphorins are put into eight classes: invertebrates contain classes 1 and 2, viruses have class V, and vertebrates contain classes 3-7. Semaphorins serve as axon guidance ligands via multimeric receptor complexes, some (if not all) containing plexin proteins. This gene encodes a class 4 semaphorin. This gene encodes a class 3 semaphorin. Multiple transcript variants encoding different isoforms have been found for this gene.[provided by RefSeq, May 2010] (NCBI Entrez Gene Database, 9723)
Set type: biological term
Association: gene-biological term associations from literature-supported statements describing functions of genes
Measurement: association by literature curation

Genes (6):
- SEMA3E (semaphorin 3E)
- PLXND1 (plexin D1)
- ARF6 (ARF GTPase 6)
- IQSEC1 (IQ motif and Sec7 domain ArfGEF 1)
- RRAS (RAS related)
- FURIN (furin, paired basic amino acid cleaving enzyme)
